# ZEB1

Organism: Homo sapiens
Source: Harmonizome dataset Pathway Commons Protein-Protein Interactions
Set type: interacting protein
Association: protein-protein associations from low-throughput or high-throughput protein-protein interaction data
Measurement: association by data aggregation

zinc finger E-box binding homeobox 1. This gene encodes a zinc finger transcription factor. The encoded protein likely plays a role in transcriptional repression of interleukin 2. Mutations in this gene have been associated with posterior polymorphous corneal dystrophy-3 and late-onset Fuchs endothelial corneal dystrophy. Alternatively spliced transcript variants encoding different isoforms have been described.[provided by RefSeq, Mar 2010] (NCBI Entrez Gene Database, 6935)

Genes (20):
- CDK6 (cyclin dependent kinase 6)
- GTF2A1 (general transcription factor IIA subunit 1)
- SMAD6 (SMAD family member 6)
- SMAD1 (SMAD family member 1)
- SUMO2 (small ubiquitin like modifier 2)
- CTBP2 (C-terminal binding protein 2)
- UBR4 (ubiquitin protein ligase E3 component n-recognin 4)
- SMAD2 (SMAD family member 2)
- CDH1 (cadherin 1)
- SUMO1 (small ubiquitin like modifier 1)
- SOX2 (SRY-box transcription factor 2)
- DRAP1 (DR1 associated protein 1)
- SMARCA4 (SWI/SNF related BAF chromatin remodeling complex subunit ATPase 4)
- SMAD7 (SMAD family member 7)
- SMAD3 (SMAD family member 3)
- SERPINH1 (serpin family H member 1)
- EP300 (EP300 lysine acetyltransferase)
- CTBP1 (C-terminal binding protein 1)
- KAT5 (lysine acetyltransferase 5)
- SIRT1 (sirtuin 1)

Link: http://www.ncbi.nlm.nih.gov/gene/6935
